L-methylmalonyl-CoA metabolic process
Caenorhabditis elegans, Gene Ontology annotations

The chemical reactions and pathways involving L-methylmalonyl-CoA, the L-enantiomer of 2-carboxypropanoyl-CoA. S-methylmalonyl-CoA is an intermediate in the beta oxidation of odd-numbered fatty acids in animals.

Identifier: GO:0046491
Synonyms: L-methylmalonyl-CoA metabolism
Parent terms: is a acyl-CoA metabolic process
Aspect: biological process
Evidence codes: IBA biological aspect of ancestor

Genes annotated directly (1):
- mce-1 (Methylmalonyl-CoA epimerase, mitochondrial): involved in, IBA
